Compound: PD091699
Species: Homo sapiens
Database: Probes & Drugs

Targets (4):
- ADORA3 (adenosine A3 receptor): cellular pActivity 6.25
- ADORA2A (adenosine A2a receptor): biochemical pActivity 6.58
- ADORA2B (adenosine A2b receptor): cellular pActivity 9.21
- ADORA1 (adenosine A1 receptor): biochemical pActivity 7.01
